# negative regulation of microtubule polymerization

Organism: Xenopus laevis
Source: Gene Ontology annotations
Aspect: biological process
Evidence codes: IEA electronic annotation; ISS sequence or structural similarity

Any process that stops, prevents, or reduces the frequency, rate or extent of microtubule polymerization.

Genes annotated directly (3):
- tbcd.L (tubulin folding cofactor D L homeolog): acts upstream of or within, IEA
- stmn2.L (stathmin 2 L homeolog): acts upstream of or within, ISS
- stmn2.S (stathmin 2 S homeolog): acts upstream of or within, ISS

Identifier: GO:0031115
Synonyms: down regulation of microtubule polymerization; down-regulation of microtubule polymerization; downregulation of microtubule polymerization
Parent terms: is a negative regulation of microtubule polymerization or depolymerization; is a regulation of microtubule polymerization; is a negative regulation of protein polymerization; is a negative regulation of supramolecular fiber organization
Regulates: negatively regulates microtubule polymerization
